Organism: Homo sapiens
Source: ChEA3 tissue library, endocrine glands
Content: genes co-expressed with the factor in samples of this tissue

Co-expressed genes (300):
ZNF554, MYO15A, ZNF716, PCDHB1, TSLIG3C, C4orf36, CCNB3P1, TCEANC2, SLC25A16, POU2AF1, OR7D2, ZNF382, FAUP1, DMC1, ZNF726, ZNF564, ZNF568, AP1S3, KCNK6, NANOG, CDRT4, RASGRP3, TAF8, RP11-58E21.1, FAM76A,
RP11-586D19.1, SLC60A2P1, ANKS1B, ZNF506, XKR9, RP11-44D5.1, TRIM73, PEX26, EML6, RPL39L, RAB2B, ZNF419, ZNG1E, PHACTR1, SCIN, SCRG1, CNR2, RPS6KA5, CDHR4, PPM1K, TTC7B, ZNF793, DRAXIN, TMEM213, CACNA1A,
C2orf68, MARVELD2, ZNF283, TAMM41, TFAP4, RRN3P3, UBE2D4, C12orf60, GABPB2, RP5-1000K24.2, PTPN2, SAG, MPLKIP, CNDP1, GTF2IP7, LIPT1, MYLK3, DPP6, FAM227A, RP3-499B10.3, GPR37L1, CHST12, KIF6, PLEKHA3, HRG,
AKAP5, DNASE1, LGI1, DNMT3A, DYDC1, MMACHC, ZNF141, ZNF101, LIN28A, HS3ST1, PRAM1, SFI1, FCRL2, CCDC144BP, ABCC6, RP11-407P2.1, ZNF3, HSP90AB2P, FBXO48, NIM1K, GPM6A, OLA1P3, ZNF70, ALDH16A1, PKD1L2,
CTD-2521M24.4, PTCHD1, RP11-267J23.1, NEUROD2, LDHBP1, NEGR1, RP11-339B9.1, SLC7A14, SPG7, CENPK, CD33, AC111200.2, RP13-93L13.2, SAMD3, HNRNPA1P54, PLA2G2D, ZNF766, SMIM7, RHBG, SLC11A1, LCMT2, USP8, C2CD3, HYCC2, DEPDC4,
ATCAY, DCD, C5orf63, PTGR3, LHFPL5, AC006509.7, ERCC4, AC025335.1, RPGRIP1L, CATSPERG, LRRC69, KCNB1, ST8SIA1, CIMIP2A, FAM110D, RP11-324H7.1, ADAMTS4, KLLN, MGC2752, ZNF26, TBXA2R, ZNF302, ZNF688, C16orf54, KRT42P,
AC004953.1, SLC25A45, SPIB, AL023806.1, ARID3A, HEPACAM, DMWD, BTNL9, SLC29A4, RP11-628J14.1, RPSAP48, METTL2A, HES2, ASZ1, TDRD12, P2RX3, DOCK8-AS1, KCNJ14, AMER3, C10orf67, ANKLE1, PLAG1, NCALD, ZNF333, NEK5,
CCDC170, APOC1P1, PTGIR, OR51E2, TSPAN10, PNPLA1, BDH1, MLANA, AL645728.1, SCYL3, PEAK3, TIMM50, SIX3, BTN3A2, TMSB4XP4, WFDC1, PLEKHH2, ADD2, KAT7, PRRT2, LRRC74B, TMEM145, CYP4F8, SLC13A4, GATAD1,
LPAR4, CDH17, AL353898.1, RP11-484L7.1, RP11-613M5.2, LILRA5, GLB1L3, FANCD2, TAS2R4, IGHVII-30-43, CLDN11, ACTR3B, FAM124A, NPM1P40, AUNIP, PDGFA, CCR4, MTCO2P29, COA8, ALDH7A1, OPRD1, FAU, EMP2, FTLP5, C15orf40,
RASGEF1B, LAT2, TNFSF13B, SLCO1A2, PARP15, GFOD1, FAAP24, CATSPER2, MTND6P4, ZNF605, ZKSCAN3, TRMT112P2, MTND4LP30, RP11-229P13.2, AP003068.18, LRTM1, KCNJ3, LRRN4CL, MTCO1P40, ZNF527, RP11-1252D15.1, TBX4, RP11-113I24.1, OR6V1, AC137527.2,
VPS53, NOG, OLA1P2, PPIAL4C, RP11-11N6.1, RP11-752P2.1, RP11-478B11.2, LINC02210, RP11-346I3.2, SEPTIN14, AC006499.4, RP11-146D12.6, RP11-327I22.3, TBR1, USP9YP3, AC073476.1, RP11-111M22.2, AC128677.3, RP11-500K19.2, RAB28P4, AC011998.2, TSPAN19, RP1-107N3.2, CCDC150, CSF2RA,
KRTAP12-3, OR9P1P, AL355480.4, NRBF2P1, MTATP6P7, SFXN5, MTND6P16, MTND1P24, GPLD1, RP11-1081K18.1, FBXO27, MEMO1P3, EGFL8, ZNF558, ZNF320, PPM1N, U2AF1L4, CTB-14A14.1, RP11-354K4.1, CARMIL1, PRR20A, PRR20B, PRR20D, PRR20E, XKRYP1

Transcription factor: GTF2IRD2 (GTF2I repeat domain containing 2)
